Organism: Homo sapiens
Source: GenCC gene-disease validity submissions

Genes (1):
- AMBN (ameloblastin): limited (semidominant, Ambry Genetics); strong (autosomal recessive, Labcorp Genetics (formerly Invitae)) PMID:15583034 PMID:19375505; strong (semidominant, PanelApp Australia) PMID:24858907 PMID:26502894

Disease: amelogenesis imperfecta type 1F
Identifier: MONDO:0014560
